Set: purine nucleotide metabolic process
Species: Homo sapiens
Database: Harmonizome dataset GO Biological Process Annotations 2025
Description: The chemical reactions and pathways involving a purine nucleotide, a compound consisting of nucleoside (a purine base linked to a deoxyribose or ribose sugar) esterified with a phosphate group at either the 3' or 5'-hydroxyl group of the sugar. (Gene Ontology, GO_0006163)
Link: http://amigo.geneontology.org/amigo/term/GO:0006163
Set type: biological process
Association: gene-biological process associations from curated gene annotations
Measurement: association by literature curation

Genes (39):
ADSL, AMPD2, CD38, COASY, DNPH1, FHIT, FMO4, GART, GPD1L, GUK1, HPRT1, IDH1, IDH2, KMO, MDH1, MDH1B, MTHFD1, NADK2, NMRK1, NMRK2, NOCT, NOX1, NT5C1B-RDH14, NUDT12, NUDT13,
NUDT15, NUDT17, PCDHB16, PFAS, PROC, PRPS1L1, PRPS2, PRPSAP1, PRPSAP2, QPRT, SLC4A7, TP53I3, UBL4A, VCP
